# LINC02142

Organism: Homo sapiens
Source: Enrichr library lncHUB lncRNA Co-Expression
Set type: genes whose expression correlates most with the named gene across public RNA-seq samples
Resource: https://amp.pharm.mssm.edu/lnchub/

Genes (100):
- ACSBG2 (acyl-CoA synthetase bubblegum family member 2)
- ACTL7A (actin like 7A)
- ACTL7B (actin like 7B)
- ACTL9 (actin like 9)
- ACTRT2 (actin related protein T2)
- ADAD1 (adenosine deaminase domain containing 1)
- ADAM30 (ADAM metallopeptidase domain 30)
- AKAP4 (A-kinase anchoring protein 4)
- ANKRD7 (ankyrin repeat domain 7)
- BOD1L2 (biorientation of chromosomes in cell division 1 like 2)
- BPIFA3 (BPI fold containing family A member 3)
- C10orf120 (chromosome 10 open reading frame 120)
- C10orf53 (chromosome 10 open reading frame 53)
- C10orf62 (chromosome 10 open reading frame 62)
- C16orf78 (chromosome 16 open reading frame 78)
- C16orf82 (chromosome 16 open reading frame 82)
- C1orf185 (chromosome 1 open reading frame 185)
- C20orf173 (chromosome 20 open reading frame 173)
- CAPZA3 (capping actin protein of muscle Z-line subunit alpha 3)
- CATSPERZ (catsper channel auxiliary subunit zeta)
- CCDC42 (coiled-coil domain containing 42)
- CCDC54 (coiled-coil domain containing 54)
- CCDC70 (coiled-coil domain containing 70)
- CCT8L2 (chaperonin containing TCP1 subunit 8 like 2)
- CETN1 (centrin 1)
- CIMIP4 (ciliary microtubule inner protein 4)
- CMTM2 (CKLF like MARVEL transmembrane domain containing 2)
- CYLC1 (cylicin 1)
- CYLC2 (cylicin 2)
- DKKL1 (dickkopf like acrosomal protein 1)
- DNAJB8 (DnaJ heat shock protein family (Hsp40) member B8)
- EPPIN (epididymal peptidase inhibitor)
- EPPIN-WFDC6 (EPPIN-WFDC6 readthrough)
- FAABTP (fatty acid amide binding transmembrane protein)
- FAM24A (family with sequence similarity 24 member A)
- FAM47B (family with sequence similarity 47 member B)
- FSCB (fibrous sheath CABYR binding protein)
- GARIN3 (golgi associated RAB2 interactor family member 3)
- GK2 (glycerol kinase 2)
- H1-7 (H1.7 linker histone)
- HMGB4 (high mobility group box 4)
- IQCF2 (IQ motif containing F2)
- IQCF3 (IQ motif containing F3)
- IRGC (immunity related GTPase cinema)
- KIF2B (kinesin family member 2B)
- LELP1 (late cornified envelope like proline rich 1)
- LYZL6 (lysozyme like 6)
- MCAT (malonyl-CoA-acyl carrier protein transacylase)
- ODF1 (outer dense fiber of sperm tails 1)
- OOSP2 (oocyte secreted protein 2)
- P3R3URF (PIK3R3 upstream open reading frame)
- PAPOLB (poly(A) polymerase beta)
- PARVB (parvin beta)
- PDHA2 (pyruvate dehydrogenase E1 subunit alpha 2)
- PGK2 (phosphoglycerate kinase 2)
- PHF7 (PHD finger protein 7)
- POM121L12 (POM121 transmembrane nucleoporin like 12)
- PPP3R2 (protein phosphatase 3 regulatory subunit B, beta)
- PRKACG (protein kinase cAMP-activated catalytic subunit gamma)
- PRM1 (protamine 1)
- PRM2 (protamine 2)
- PRM3 (protamine 3)
- PRR30 (proline rich 30)
- RNF151 (ring finger protein 151)
- SAMM50 (SAMM50 sorting and assembly machinery component)
- SAXO1 (stabilizer of axonemal microtubules 1)
- SCP2D1 (SCP2 sterol binding domain containing 1)
- SEPTIN12 (septin 12)
- SHCBP1L (SHC binding and spindle associated 1 like)
- SMCP (sperm mitochondria associated cysteine rich protein)
- SPACA7 (sperm acrosome associated 7)
- SPATA16 (spermatogenesis associated 16)
- SPATA19 (spermatogenesis associated 19)
- SPATA3 (spermatogenesis associated 3)
- SPATA31F1 (SPATA31 subfamily F member 1)
- SPEM1 (spermatid maturation 1)
- SPEM2 (SPEM family member 2)
- SPPL2C (signal peptide peptidase like 2C)
- SRRD (SRR1 domain containing)
- SSMEM1 (serine rich single-pass membrane protein 1)
- SUN5 (Sad1 and UNC84 domain containing 5)
- TEX38 (testis expressed 38)
- TEX44 (testis expressed 44)
- TEX51 (testis expressed 51)
- TEX53 (testis expressed 53)
- TFIP11 (tuftelin interacting protein 11)
- THAP7 (THAP domain containing 7)
- TKTL2 (transketolase like 2)
- TMCO2 (transmembrane and coiled-coil domains 2)
- TMCO5A (transmembrane and coiled-coil domains 5A)
- TNP2 (transition protein 2)
- TPD52L3 (TPD52 like 3)
- TSACC (TSSK6 activating cochaperone)
- TSSK1B (testis specific serine kinase 1B)
- TXNDC2 (thioredoxin domain containing 2)
- UBL4B (ubiquitin like 4B)
- UBQLN3 (ubiquilin 3)
- ZCCHC13 (zinc finger CCHC-type containing 13)
- ZNRF4 (zinc and ring finger 4)
- ZPBP (zona pellucida binding protein)
